Disease: obesity (part 1 of 2)
Species: Homo sapiens
Database: Alliance of Genome Resources disease annotations
Description: An overnutrition that is characterized by excess body fat, traditionally defined as an elevated ratio of weight to height (specifically 30 kilograms per meter squared), has material basis in a multifactorial etiology related to excess nutrition intake, decreased caloric utilization, and genetic susceptibility, and possibly medications and certain disorders of metabolism, endocrine function, and mental illness.
Identifier: DOID:9970
Synonyms: obesity disorder
Parent terms: is a overnutrition; is a Overweight
Child terms with annotated genes: Borjeson-Forssman-Lehmann syndrome (1); early-onset obesity, adrenal insufficiency, and red hair (1); MEHMO syndrome (2); Wilson-Turner syndrome (2); Clark-Baraitser syndrome (1); Cohen syndrome (3); proprotein convertase 1/3 deficiency (1); morbid obesity (27); Prader-Willi syndrome (9); Abdominal Obesity (23)
Evidence codes: IAGP association of genotype and phenotype; IDA direct assay; IEA electronic annotation; IEP expression pattern; IMP mutant phenotype

Associated genes (497):
- SLC15A1: implicated via orthology, IEA based on pept-1 (Cel)
- CDKN2A: marker via orthology, IEA based on Cdkn2a (Rno)
- ALMS1: implicated via orthology, IEA based on Alms1 (Mmu)
- MED12: implicated via orthology, IEA based on kto (Dme)
- TF (transferrin): marker via orthology, IEA based on Tf (Rno)
- JUP: implicated via orthology, IEA based on arm (Dme)
- NCF2: marker via orthology, IEA based on Ncf2 (Rno)
- CA3 (carbonic anhydrase 3): marker via orthology, IEA based on Ca3 (Rno)
- ACP1: implicated, IAGP PMID:9198310; IAGP PMID:2373509
- NUCB2: marker via orthology, IEA based on Nucb2 (Rno)
- GALP: marker via orthology, IEA based on Galp (Rno)
- GNA11: implicated via orthology, IEA based on Gαq (Dme)
- ETV5: implicated via orthology, IEA based on Ets96B (Dme)
- CAPN9: implicated via orthology, IEA based on CalpA (Dme)
- DNAH10: implicated via orthology, IEA based on Dhc98D (Dme)
- GNRHR2: implicated via orthology, IEA based on AkhR (Dme)
- CTNNB1: implicated via orthology, IEA based on arm (Dme)
- PLIN2: implicated via orthology, IEA based on Lsd1 (Dme), Lsd2 (Dme)
- PLAT: marker, IEP PMID:12818410
- EHD1: marker via orthology, IEA based on Ehd1 (Rno)
- MED12L: implicated via orthology, IEA based on kto (Dme)
- MIR223: marker, IEP PMID:31118273
- PSMC3: implicated via orthology, IEA based on rpt-5 (Cel)
- NFE2L2: marker, IEP PMID:32102936
- GSTM3: implicated via orthology, IEA based on gst-10 (Cel)
- NMB: marker via orthology, IEA based on Nmb (Rno) | implicated, IAGP PMID:15585758; IAGP PMID:11194934
- SRD5A1 (steroid 5 alpha-reductase 1): marker via orthology, IEA based on Srd5a1 (Rno)
- CIDEA: implicated, IAGP PMID:16186410
- BDNF: implicated, IAGP PMID:33145279 | marker, IEP PMID:17151862
- IL6: marker, IEP PMID:19228869 | marker via orthology, IEA based on Il6 (Rno) | implicated, IAGP PMID:16493118
- AGER: marker, IEP PMID:22761461
- ADM (adrenomedullin): marker, IEP PMID:16793965
- PRL: marker, IEP PMID:8388614
- DCHS1: implicated via orthology, IEA based on ds (Dme)
- SREBF1 (sterol regulatory element binding transcription factor 1): marker via orthology, IEA based on Srebf1 (Rno)
- SLC2A1: implicated, IDA PMID:24842895
- STAT3: implicated via orthology, IEA based on Stat3 (Rno) | implicated, IAGP PMID:23900445
- SERPINF1 (serpin family F member 1): implicated, IDA PMID:17491674 | marker via orthology, IEA based on Serpinf1 (Rno)
- MAPT (microtubule associated protein tau): implicated via orthology, IEA based on Mapt (Rno)
- CAPN1: implicated via orthology, IEA based on CalpA (Dme)
- AKR1C2: marker, IEP PMID:15494612
- STIM2: implicated via orthology, IEA based on Stim (Dme)
- NT5C2: implicated via orthology, IEA based on ntfc-1 (Cel)
- UCP2: implicated, IAGP PMID:11381268; IAGP PMID:17870627
- PMCH: marker via orthology, IEA based on Pmch (Rno)
- PLXNB2: implicated via orthology, IEA based on PlexB (Dme)
- JAK2: marker via orthology, IEA based on Jak2 (Rno) | marker, IEP PMID:14630696
- CAPN12: implicated via orthology, IEA based on CalpA (Dme)
- LEP: marker via orthology, IEA based on Lep (Rno) | implicated via orthology, IEA based on Lep (Mmu), Lep (Rno) | marker, IEP PMID:19267279
- RHOA: marker via orthology, IEA based on Rhoa (Rno)
- LPIN3 (lipin 3): implicated via orthology, IEA based on lpin-1 (Cel)
- MAPK3: marker, IEP PMID:20074784
- IL3: marker, IEP PMID:21203453
- CYP2B6: marker via orthology, IEA based on Cyp2b1 (Rno)
- NKX6-3: implicated via orthology, IEA based on HGTX (Dme)
- NDUFB6: marker via orthology, IEA based on Ndufb6 (Rno)
- COMT: implicated, IAGP PMID:17497175
- ADAMTS9 (ADAM metallopeptidase with thrombospondin type 1 motif 9): implicated via orthology, IEA based on gon-1 (Cel)
- TNF: marker, IEP PMID:28843383
- HMGCS1: marker via orthology, IEA based on Hmgcs1 (Rno)
- GUCY2C: implicated via orthology, IEA based on Gucy2c (Mmu)
- MMP9: marker, IEP PMID:17512313
- NPY1R: marker via orthology, IEA based on Npy1r (Rno) | implicated via orthology, IEA based on Npy1r (Mmu)
- NCOA3: implicated, IAGP PMID:14557830
- IRS1: implicated via orthology, IEA based on Irs1 (Rno)
- GIPR: marker, IEP PMID:17395281 | implicated, IAGP PMID:19254363
- NAMPT: marker, IEP PMID:17618961
- LPL: marker via orthology, IEA based on Lpl (Rno)
- INPP5E: marker via orthology, IEA based on Inpp5e (Rno)
- ADAMTS5: implicated via orthology, IEA based on gon-1 (Cel)
- THBD: marker, IEP PMID:16651309
- PRLHR: implicated via orthology, IEA based on Prlhr (Rno)
- NKX6-2: implicated via orthology, IEA based on HGTX (Dme)
- HK1: implicated via orthology, IEA based on Hk1 (Rno) | implicated, IDA PMID:131232
- NOTCH1: implicated via orthology, IEA based on glp-1 (Cel)
- NOX4: marker via orthology, IEA based on Nox4 (Rno)
- SIRT1 (sirtuin 1): marker via orthology, IEA based on Sirt1 (Rno)
- PNLIP: implicated via orthology, IEA based on Pnlip (Rno)
- PRKCI: implicated via orthology, IEA based on Prkci (Mmu)
- AGT: implicated, IAGP PMID:16713443; IAGP PMID:16514903
- PLCB3 (phospholipase C beta 3): implicated via orthology, IEA based on Plc21C (Dme)
- ALDH2: implicated via orthology, IEA based on alh-1 (Cel)
- NR3C1: implicated via orthology, IEA based on Nr3c1 (Rno) | implicated, IAGP PMID:18246526
- ABCG5: marker via orthology, IEA based on Abcg5 (Rno)
- GJA5: marker via orthology, IEA based on Gja5 (Rno)
- GPX1: marker via orthology, IEA based on Gpx1 (Rno)
- ACOX1: marker via orthology, IEA based on Acox1 (Rno)
- MIR23B: marker, IEP PMID:31321740
- ADIPOR2: marker via orthology, IEA based on Adipor2 (Rno)
- FADS1: marker via orthology, IEA based on Fads1 (Rno)
- CPT1A: marker via orthology, IEA based on Cpt1a (Rno)
- STK3: implicated via orthology, IEA based on hpo (Dme)
- AHI1: marker, IEP PMID:20045148
- SEC16B: implicated via orthology, IEA based on Sec16 (Dme)
- SELP (selectin P): marker, IEP PMID:19228864
- SNAP25: implicated via orthology, IEA based on Snap25 (Mmu)
- THBS1: marker, IEP PMID:24086512
- CCL7: marker, IEP PMID:18492752
- INSR: implicated, IAGP PMID:40132274
- HSD11B2: marker via orthology, IEA based on Hsd11b2 (Rno) | implicated, IDA PMID:15793240
- APOC2: marker, IEP PMID:9002300
- CCL4L2: marker via orthology, IEA based on Ccl4 (Rno)
- CCR3: marker, IEP PMID:18492752
- PMCHL1: marker via orthology, IEA based on Pmch (Rno)
- PON2: marker via orthology, IEA based on Pon2 (Rno)
- MYOD1: marker via orthology, IEA based on Myod1 (Rno)
- ANGPTL6: implicated via orthology, IEA based on Angptl6 (Mmu)
- IGFBP2: marker, IEP PMID:17426323 | implicated, IMP PMID:17259371
- COL3A1: marker via orthology, IEA based on Col3a1 (Rno)
- ENPP1: implicated, IAGP PMID:16025115; IAGP
- B2M: marker, IEP PMID:15517379
- PLCB2: implicated via orthology, IEA based on Plc21C (Dme)
- NR1H2: implicated, IAGP PMID:17108812; IAGP PMID:20939869 | marker via orthology, IEA based on Nr1h2 (Rno)
- ABHD4: implicated via orthology, IEA based on puml (Dme)
- GLUL: implicated via orthology, IEA based on Glul (Rno)
- ALOX5AP: marker, IEP PMID:19596146
- PRKAA1: implicated via orthology, IEA based on AMPKα (Dme)
- RELA: marker, IEP PMID:18356846
- TH: implicated, IAGP PMID:16251897
- NMUR2: implicated via orthology, IEA based on PK1-R (Dme)
- HFE: implicated, IAGP PMID:10705106
- CPE (carboxypeptidase E): implicated via orthology, IEA based on Cpe (Mmu) | implicated, IAGP PMID:23900445
- GNG4: implicated via orthology, IEA based on Gγ1 (Dme)
- GSTM1: implicated via orthology, IEA based on gst-10 (Cel)
- GSTP1: implicated via orthology, IEA based on gst-10 (Cel)
- NMU: implicated, IAGP PMID:16984985 | implicated via orthology, IEA based on Nmu (Rno)
- PLSCR3: implicated via orthology, IEA based on Plscr3 (Mmu)
- RSPO1: marker via orthology, IEA based on Rspo1 (Rno)
- F7: marker, IEP PMID:19329212; IEP PMID:16739871 | implicated, IDA PMID:14513073; IDA PMID:9258277
- ITPR1: implicated via orthology, IEA based on Itpr (Dme)
- APLN: marker via orthology, IEA based on Apln (Rno)
- FOXO3: marker via orthology, IEA based on Foxo3 (Rno)
- GHRL: implicated, IAGP PMID:23900445; IAGP
- GNAQ: implicated via orthology, IEA based on Gαq (Dme)
- ITPR3 (inositol 1,4,5-trisphosphate receptor type 3): implicated via orthology, IEA based on Itpr (Dme)
- AFF4: implicated, IAGP
- RAB7A: implicated via orthology, IEA based on rab-7 (Cel)
- CCL2: marker via orthology, IEA based on Ccl2 (Rno) | marker, IEP PMID:17803693
- ADAMTS20: implicated via orthology, IEA based on gon-1 (Cel)
- NPY2R: marker via orthology, IEA based on Npy2r (Rno) | implicated, IAGP PMID:17019604
- PDP1: implicated, IDA PMID:15897476
- CADM2: implicated, IAGP PMID:31341224
- TULP1: implicated via orthology, IEA based on tub-1 (Cel)
- HRH3: implicated via orthology, IEA based on Hrh3 (Rno)
- SCNN1A: marker via orthology, IEA based on Scnn1a (Rno)
- GNRHR: implicated via orthology, IEA based on AkhR (Dme)
- ACAT1: implicated via orthology, IEA based on kat-1 (Cel)
- IGFBP3: marker via orthology, IEA based on Igfbp3 (Rno)
- HTR2A: implicated, IAGP PMID:16328014; IAGP PMID:23900445
- IL10: marker, IEP PMID:28843383 | marker via orthology, IEA based on Il10 (Rno)
- CRHR1 (corticotropin releasing hormone receptor 1): implicated, IAGP PMID:14724656
- CAPN10: implicated, IAGP PMID:16752174
- GORASP1: implicated via orthology, IEA based on Grasp65 (Dme)
- CAPN3: implicated via orthology, IEA based on CalpA (Dme)
- ABCA1: marker via orthology, IEA based on Abca1 (Rno) | implicated, IAGP PMID:17287470
- PIK3R1: marker via orthology, IEA based on Pik3r1 (Rno)
- WARS2: implicated via orthology, IEA based on prx-10 (Cel)
- TYK2: implicated via orthology, IEA based on Tyk2 (Mmu)
- FAAH: implicated, IAGP PMID:15809662
- HSD17B4: implicated via orthology, IEA based on dhs-28 (Cel), maoc-1 (Cel)
- UCP3 (uncoupling protein 3): implicated, IAGP PMID:9769326; IDA PMID:12145158; IAGP; 1 more
- ALDH1A2: implicated via orthology, IEA based on alh-1 (Cel)
- CD163: marker, IEP PMID:31027316
- GNL3L: implicated via orthology, IEA based on nst-1 (Cel)
- PRKAA2: implicated via orthology, IEA based on AMPKα (Dme)
- TFAM: marker via orthology, IEA based on Tfam (Rno) | marker, IEP PMID:21862610
- AGRP: implicated, IAGP PMID:11554767; IAGP PMID:12213871; IAGP PMID:23900445; 1 more | marker via orthology, IEA based on Agrp (Rno) | marker, IEP PMID:11344185
- TUB: implicated via orthology, IEA based on Tub (Mmu), tub-1 (Cel)
- FGFR1: marker via orthology, IEA based on Fgfr1 (Rno) | marker, IEP PMID:21430024
- GNA14: implicated via orthology, IEA based on Gαq (Dme)
- SCP2: implicated via orthology, IEA based on daf-22 (Cel)
- NR3C2: marker via orthology, IEA based on Nr3c2 (Rno)
- SLC9A3: marker via orthology, IEA based on Slc9a3 (Rno)
- TGFB1: marker via orthology, IEA based on Tgfb1 (Rno) | marker, IEP PMID:16253647; IEP PMID:15944724
- DRD2 (dopamine receptor D2): marker via orthology, IEA based on Drd2 (Rno) | implicated, IAGP PMID:15939106; IAGP PMID:17108814
- LIPC: marker, IEP PMID:12843191 | implicated via orthology, IEA based on Lipc (Rno)
- GIP: implicated, IDA PMID:3546047 | marker via orthology, IEA based on Gip (Rno) | marker, IEP PMID:19375579
- GSTM4: implicated via orthology, IEA based on gst-10 (Cel)
- TCF7L2: implicated via orthology, IEA based on pop-1 (Cel)
- PGF: marker, IEP PMID:16769024; IEP PMID:26861455
- MLXIPL: marker, IEP PMID:21840420
- HNF4G (hepatocyte nuclear factor 4 gamma): implicated via orthology, IEA based on nhr-49 (Cel)
- LIPG: marker, IEP PMID:16772345
- NEIL1: implicated via orthology, IEA based on Neil1 (Mmu)
- ADRA2B: implicated, IAGP PMID:10404816
- CYP27B1: implicated, IAGP PMID:17223345
- FADD: marker via orthology, IEA based on Fadd (Rno)
- LEF1: implicated via orthology, IEA based on pop-1 (Cel)
- SFTPA1 (surfactant protein A1): marker via orthology, IEA based on Sftpa1 (Rno)
- WDTC1: implicated via orthology, IEA based on adp (Dme), adpr-1 (Cel)
- HK2: marker via orthology, IEA based on Hk2 (Rno) | implicated, IDA PMID:11319725
- PDE3A: marker via orthology, IEA based on Pde3a (Rno)
- STIM1: implicated via orthology, IEA based on Stim (Dme)
- FASN: marker, IEP PMID:21840420
- SREBF2: marker via orthology, IEA based on Srebf2 (Rno)
- NTRK2: implicated, IAGP
- PNPLA2: implicated via orthology, IEA based on bmm (Dme)
- STAT1: implicated via orthology, IEA based on Stat4 (Rno)
- APOE: marker, IEP PMID:9002300
- GABRA6: implicated via orthology, IEA based on Gabra6 (Rno)
- BNIP3 (BCL2 interacting protein 3): marker via orthology, IEA based on Bnip3 (Rno)
- ETV1: implicated via orthology, IEA based on Ets96B (Dme)
- CNTF: implicated, IAGP PMID:12404108
- BMP8A: implicated via orthology, IEA based on gbb (Dme)
- HSDL1: implicated via orthology, IEA based on let-767 (Cel)
- PNPLA5: implicated via orthology, IEA based on bmm (Dme)
- DEGS2: implicated via orthology, IEA based on ifc (Dme)
- PPARG: marker via orthology, IEA based on Pparg (Rno) | implicated, IAGP PMID:18683148; IAGP PMID:9753710; IAGP
- PLIN3: implicated via orthology, IEA based on Lsd2 (Dme)
- MAPK1: marker, IEP PMID:20074784
- ATP5F1B: implicated via orthology, IEA based on Atp5f1b (Rno)
- ZFHX3: implicated via orthology, IEA based on zfh-2 (Cel)
- COL4A1: marker via orthology, IEA based on Col4a1 (Rno)
- PRKCD: marker via orthology, IEA based on Prkcd (Rno)
- GNG2: implicated via orthology, IEA based on Gγ1 (Dme)
- FGG: marker via orthology, IEA based on Fgg (Rno)
- GNAS: implicated, IAGP PMID:17062894
- PLXND1: implicated via orthology, IEA based on PlexB (Dme)
- NR0B2: implicated, IAGP PMID:11136233; IAGP
- PLIN5: implicated via orthology, IEA based on Lsd2 (Dme)
- ADAMTS8: implicated via orthology, IEA based on gon-1 (Cel)
- GORASP2: implicated via orthology, IEA based on Grasp65 (Dme)
- EDN1: implicated, IAGP PMID:17444275
- MC4R: implicated via orthology, IEA based on Mc4r (Mmu), Mc4r (Rno) | implicated, IAGP PMID:12646665; IAGP PMID:25953783 | marker via orthology, IEA based on Mc4r (Rno)
- GPR12: implicated via orthology, IEA based on Gpr12 (Mmu)
- DEFB1: marker via orthology, IEA based on Defb1 (Rno)
- HTR2C: implicated, IAGP PMID:15048662; IAGP PMID:17016522
- GNG8: implicated via orthology, IEA based on Gγ1 (Dme)
- GNG5: implicated via orthology, IEA based on Gγ1 (Dme)
- INSIG1: marker via orthology, IEA based on Insig1 (Rno)
- POLR1D: implicated via orthology, IEA based on rpac-19 (Cel)
- DHX33 (DEAH-box helicase 33): implicated via orthology, IEA based on let-355 (Cel)
- SOCS3: marker, IEP PMID:15331532; IEP PMID:16920065 | implicated, IAGP PMID:23900445 | marker via orthology, IEA based on Socs3 (Rno)
- ADIPOQ: marker, IEP PMID:19606374; IEP PMID:18651432; IEP PMID:18303100; 1 more | marker via orthology, IEA based on Adipoq (Rno)
- STK11: marker via orthology, IEA based on Stk11 (Rno)
- INPPL1: implicated, IAGP PMID:15220217
- LCN2: marker, IEP PMID:21143924 | marker via orthology, IEA based on Lcn2 (Rno)
- NRF1: marker via orthology, IEA based on Nrf1 (Rno)
- FAT4: implicated via orthology, IEA based on ft (Dme)
- PPARGC1A: marker via orthology, IEA based on Ppargc1a (Rno)
- AACS: marker via orthology, IEA based on Aacs (Rno)
- LBP: marker, IEP PMID:24276451 | implicated via orthology, IEA based on Lbp (Rno)
- OTC: marker via orthology, IEA based on Otc (Rno)
- PTPRF: marker, IEP PMID:7769120; IEP PMID:9218523 | marker via orthology, IEA based on Ptprf (Rno)
- PCSK1N: implicated via orthology, IEA based on Pcsk1n (Rno)
- SDC3: implicated, IAGP
- IL1RN: marker, IEP PMID:12716739
- NOS3: marker via orthology, IEA based on Nos3 (Rno)
- ZFHX2: implicated via orthology, IEA based on zfh-2 (Cel)
- IFNG: marker via orthology, IEA based on Ifng (Rno)
- KAT5: implicated via orthology, IEA based on mys-1 (Cel)
- MT-ND1: implicated, IAGP PMID:16060290
- NT5DC4: implicated via orthology, IEA based on ntfc-1 (Cel)
- AKT2 (AKT serine/threonine kinase 2): marker, IEP PMID:12663464 | marker via orthology, IEA based on Akt2 (Rno)
- LIPE: marker via orthology, IEA based on Lipe (Rno)
- SIM1: implicated via orthology, IEA based on Sim1 (Mmu) | implicated, IAGP PMID:10587584
- TLR4: implicated via orthology, IEA based on Tlr4 (Rno)
- FOXC2 (forkhead box C2): implicated, IAGP PMID:15601967
- NPPA: marker, IEP PMID:23566312
- CX3CR1: implicated, IAGP PMID:20523302
- ALOX12: marker via orthology, IEA based on Alox12 (Rno)
- MYOG: marker via orthology, IEA based on Myog (Rno)
- GOT2: marker via orthology, IEA based on Got2 (Rno)
- GAPDH: marker via orthology, IEA based on Gapdh (Rno)
